Organism: Candida albicans SC5314
Source: Gene Ontology annotations
Aspect: biological process
Evidence codes: IBA biological aspect of ancestor

Genes annotated directly (1):
- MRS4 (Fe(2+) transporter): involved in, IBA

GO term: iron import into the mitochondrion
The process in which iron is transported from the cytosol into the mitochondrial matrix.
Identifier: GO:0048250
Synonyms: mitochondrial iron cation transmembrane transport; mitochondrial iron transport
Parent terms: is a iron ion transmembrane transport
